# MAP2K7 (mitogen-activated protein kinase kinase 7)

Organism: Homo sapiens
Source: KEA3, PIPs library
Content: binding partners predicted by PIPs

Interacting proteins (7):
WASL, WAS, SOS2, SOS1, CBLB, SHC3, CBL
